Organism: Caenorhabditis elegans
Source: WormEnrichr library Anatomic Associations WormBase 2018
Set type: genes associated with an anatomical structure

Genes (14):
alr-1, daf-6, hlh-29, inx-5, lin-44, lite-1, mab-31, pnc-1, ser-3, trak-1, unc-53, unc-73, wrt-5, ztf-16

Gene set: PHso2L(WBbt:0004108)
